# PD132526

Organism: Homo sapiens
Source: Probes & Drugs

Targets (5):
- CYP2D6 (cytochrome P450 family 2 subfamily D member 6 (gene/pseudogene)): biochemical pActivity 6.5
- LEF: biochemical pActivity 4.9
- LMNA (lamin A/C): biochemical pActivity 4.9
- TP53 (tumor protein p53): biochemical pActivity 4.9
- TSHR (thyroid stimulating hormone receptor): biochemical pActivity 5.1
